GO0008066 glutamate receptor activity
Homo sapiens, miEAA, miRWalk GO mature

microRNAs (6):
- hsa-miR-124-3p
- hsa-miR-335-5p
- hsa-miR-26b-5p
- hsa-miR-181b-5p
- hsa-miR-34a-5p
- hsa-miR-192-5p
